sulfoquinovose isomerase activity
Escherichia coli K-12, Gene Ontology annotations

Catalysis of the reaction: 6-sulfo-beta-D-quinovose = 6-deoxy-6-sulfo-D-fructose.

Identifier: GO:0061593
Parent terms: is a intramolecular oxidoreductase activity, interconverting aldoses and ketoses
Aspect: molecular function
Evidence codes: EXP inferred from experiment; IBA biological aspect of ancestor; IDA direct assay; IEA electronic annotation

Genes annotated directly (1):
- yihS (sulfoquinovose isomerase): enables, IDA PMID:24463506; EXP PMID:33791429; IEA; IBA
